Colobomatous microphthalmia-rhizomelic dysplasia syndrome ORPHA:424099
Homo sapiens, Enrichr library Orphanet Augmented 2021

Set type: genes associated with a disease
Resource: http://www.orphadata.org/

Genes (101):
- KCNJ13 (potassium inwardly rectifying channel subfamily J member 13)
- PDE3A (phosphodiesterase 3A)
- TRPC5 (transient receptor potential cation channel subfamily C member 5)
- ROBO2 (roundabout guidance receptor 2)
- RNF152 (ring finger protein 152)
- SMIM18 (small integral membrane protein 18)
- TAS2R46 (taste 2 receptor member 46)
- TMEM14EP (transmembrane protein 14E, pseudogene)
- TAS2R31 (taste 2 receptor member 31)
- TSPAN11 (tetraspanin 11)
- AP004290
- B3GALT2 (beta-1,3-galactosyltransferase 2)
- ZNF660 (zinc finger protein 660)
- CDC42EP3P1 (CDC42 effector protein 3 pseudogene 1)
- ARID1B (AT-rich interaction domain 1B)
- TAS2R13 (taste 2 receptor member 13)
- MBD5 (methyl-CpG binding domain protein 5)
- H4C2 (H4 clustered histone 2)
- CHD9 (chromodomain helicase DNA binding protein 9)
- TULP4 (TUB like protein 4)
- MAB21L1 (mab-21 like 1)
- ZDHHC15 (zDHHC palmitoyltransferase 15)
- NRSN1 (neurensin 1)
- GJA1P1 (gap junction protein alpha 1 pseudogene 1)
- ST6GAL2 (ST6 beta-galactoside alpha-2,6-sialyltransferase 2)
- LRRTM2 (leucine rich repeat transmembrane neuronal 2)
- ZNF471 (zinc finger protein 471)
- NBAS (NBAS subunit of NRZ tethering complex)
- METTL21AP1 (methyltransferase like 21A pseudogene 1)
- TAS2R63P (taste 2 receptor member 63, pseudogene)
- MAGI2 (membrane associated guanylate kinase, WW and PDZ domain containing 2)
- DIP2C-AS1 (DIP2C antisense RNA 1)
- VSTM2A (V-set and transmembrane domain containing 2A)
- CDH6 (cadherin 6)
- ZNF445 (zinc finger protein 445)
- ARHGAP28 (Rho GTPase activating protein 28)
- CSRNP3 (cysteine and serine rich nuclear protein 3)
- ZNF75BP (zinc finger protein 75B, pseudogene)
- TAS2R19 (taste 2 receptor member 19)
- TAS2R30 (taste 2 receptor member 30)
- AKAP9 (A-kinase anchoring protein 9)
- RUNX1T1 (RUNX1 partner transcriptional co-repressor 1)
- H1-4 (H1.4 linker histone, cluster member)
- KALRN (kalirin RhoGEF kinase)
- EPHA3 (EPH receptor A3)
- KIDINS220 (kinase D interacting substrate 220)
- PLEKHA5 (pleckstrin homology domain containing A5)
- AP000769
- SMAD2 (SMAD family member 2)
- TBCK (TBC1 domain containing kinase)
- PLLP (plasmolipin)
- TAS2R18P (taste 2 receptor member 18, pseudogene)
- ZNF91 (zinc finger protein 91)
- DACT3 (dishevelled binding antagonist of beta catenin 3)
- GDAP1L1 (ganglioside induced differentiation associated protein 1 like 1)
- LSAMP (limbic system associated membrane protein)
- STMN2 (stathmin 2)
- TNKS (tankyrase)
- H4C5 (H4 clustered histone 5)
- ALMS1 (ALMS1 centrosome and basal body associated protein)
- BAZ2B (bromodomain adjacent to zinc finger domain 2B)
- BLTP1 (bridge-like lipid transfer protein family member 1)
- SSXP10 (SSX family pseudogene 10)
- PPEF2 (protein phosphatase with EF-hand domain 2)
- ANGPTL1 (angiopoietin like 1)
- TAS2R50 (taste 2 receptor member 50)
- INTU (inturned planar cell polarity protein)
- TAS2R64P (taste 2 receptor member 64, pseudogene)
- DENND2A (DENN domain containing 2A)
- GPR22 (G protein-coupled receptor 22)
- PBX1 (PBX homeobox 1)
- MAB21L2 (mab-21 like 2)
- SEMA6D (semaphorin 6D)
- CNTN2 (contactin 2)
- ANGPTL7 (angiopoietin like 7)
- PKNOX2 (PBX/knotted 1 homeobox 2)
- AP004289
- GPR137C (G protein-coupled receptor 137C)
- BMP2KL (BMP2 inducible kinase like (pseudogene))
- ADAMTS9 (ADAM metallopeptidase with thrombospondin type 1 motif 9)
- AC003989
- LRRC55 (leucine rich repeat containing 55)
- DDX18P5 (DEAD-box helicase 18 pseudogene 5)
- BIRC6 (baculoviral IAP repeat containing 6)
- TMEM35A (transmembrane protein 35A)
- ASXL3 (ASXL transcriptional regulator 3)
- ATP1B1P1 (ATPase Na+/K+ transporting subunit beta 1 pseudogene 1)
- SCUBE3 (signal peptide, CUB domain and EGF like domain containing 3)
- RUFY3 (RUN and FYVE domain containing 3)
- CHRM2 (cholinergic receptor muscarinic 2)
- ZNF354B (zinc finger protein 354B)
- ASPN (asporin)
- DNALI1 (dynein axonemal light intermediate chain 1)
- H4C4 (H4 clustered histone 4)
- MACF1 (microtubule actin crosslinking factor 1)
- APC (APC regulator of Wnt signaling pathway)
- COL6A6 (collagen type VI alpha 6 chain)
- H2AC21 (H2A clustered histone 21)
- PCDHGB6 (protocadherin gamma subfamily B, 6)
- KCNT2 (potassium sodium-activated channel subfamily T member 2)
- UHRF2P1 (ubiquitin like with PHD and ring finger domains 2 pseudogene 1)
